nuclear-transcribed mRNA catabolic process, 3'-5' exonucleolytic nonsense-mediated decay
Xenopus laevis, Gene Ontology annotations

The chemical reactions and pathways resulting in the breakdown of the nuclear-transcribed mRNA transcript body of an mRNA in which an amino-acid codon has changed to a nonsense codon; occurs when the 3' end is not protected by a 3'-poly(A) tail; degradation proceeds in the 3' to 5' direction.

Identifier: GO:0070478
Synonyms: 3'-5' NMD; 3'-5' nonsense-mediated decay; 3'-5' nonsense-mediated mRNA decay; nuclear-transcribed mRNA breakdown, 3'-5' exonucleolytic nonsense-mediated decay; nuclear-transcribed mRNA catabolism, 3'-5' exonucleolytic nonsense-mediated decay; nuclear-transcribed mRNA degradation, 3'-5' exonucleolytic nonsense-mediated decay
Parent terms: is a nuclear-transcribed mRNA catabolic process, nonsense-mediated decay
Aspect: biological process
Evidence codes: ISS sequence or structural similarity

Genes annotated directly (1):
- skic8.L (SKI8 subunit of superkiller complex L homeolog): acts upstream of or within, ISS
